GO term: dynein light chain binding
Species: Aspergillus nidulans FGSC A4
Database: Gene Ontology annotations
Description: Binding to a light chain of the dynein complex.
Identifier: GO:0045503
Parent terms: is a protein binding
Aspect: molecular function
Evidence codes: IBA biological aspect of ancestor

Genes annotated directly (1):
- nudI (protein nudI): enables, IBA
